LINC02113
Homo sapiens, Enrichr library lncHUB lncRNA Co-Expression

Set type: genes whose expression correlates most with the named gene across public RNA-seq samples
Resource: https://amp.pharm.mssm.edu/lnchub/

Genes (100):
OTP, TBPL2, PGAM5, ZFP42, MSGN1, WDHD1, TAF5, HEPACAM2, POLE2, TGIF2LY, ACTL8, MYBL2, CCT8, POLR2D, DCAF4L2, SKA1, DEUP1, CIP2A, CDC25A, PDCD6, KNTC1, MSH4, PLAA, MSH2, MEIOC,
GAS2, CA8, PPP1CC, CCT4, HIC2, CAAP1, CCDC166, ESPL1, C2CD4B, OR51G2, ATOH1, TOX, PTGES3, ZNF492, GUCY2C, GHRH, TPH1, PRIM1, DLGAP5, NLRP9, HTR1D, LDHAL6A, MAGEB1, FOXA2, PKD1L3,
REG1A, HJURP, RACGAP1, TDRD12, CDY2A, MAPKAPK5, NR6A1, ZBTB39, NOP56, RFX6, DIRAS3, MRPS35, ZSWIM2, TRIM28, GTSF1, BRAP, RPRM, MAGEB3, OTULINL, TIMELESS, TPTE, DCAF8L2, SNRPB, VPS33A, HCN4,
RFPL4B, PAGE2B, ASCL1, G2E3, NEURL1, SLC36A4, MAGEB2, TDG, RAN, ZNF479, WDR62, TRIM77, LIN28B, ONECUT2, RPL10L, CBFA2T2, LRRIQ4, ERVW-1, TCP1, DENR, RNF17, ZNF716, RAB15, LYG2, UNG
